Organism: Mus musculus
Source: Gene Ontology annotations
Aspect: biological process
Evidence codes: IMP mutant phenotype

Genes annotated directly (1):
- Tbx2 (T-box 2): involved in, IMP PMID:15042700

GO term: negative regulation of heart looping
Any process that stops, prevents or reduces the frequency, rate or extent of heart looping.
Identifier: GO:1901208
Synonyms: down regulation of cardiac looping; down regulation of heart looping; down-regulation of cardiac looping; down-regulation of heart looping; downregulation of cardiac looping; downregulation of heart looping
Parent terms: is a regulation of heart looping; is a negative regulation of morphogenesis of an epithelium
Regulates: negatively regulates heart looping
